Vascular smooth muscle cell(VSMC), Aorta
Mus musculus, CellMarker 2.0

Cell Ontology: CL:0000359
Papers: A major role of TWEAK/Fn14 axis as a therapeutic target for post-angioplasty restenosis. EBioMedicine 2019 (PMID 31395500)
Tissue: Aorta
Condition: normal

Marker genes (4):
- calponin: experiment (PMID 31395500)
- α-SMA: experiment (PMID 31395500)
- Tnfrsf12a (tumor necrosis factor receptor superfamily, member 12a): reported as Fn14; experiment (PMID 31395500)
- Tnfsf12 (tumor necrosis factor (ligand) superfamily, member 12): experiment (PMID 31395500)
